GO term: leucine-tRNA ligase activity
Species: Macaca mulatta
Database: Gene Ontology annotations
Description: Catalysis of the reaction: leucine + ATP + tRNA(Leu) = AMP + diphosphate + 2 H+ + Leu-tRNA(Leu).
Identifier: GO:0004823
Synonyms: leucyl-tRNA synthetase activity
Parent terms: is a aminoacyl-tRNA ligase activity
Aspect: molecular function
Evidence codes: IBA biological aspect of ancestor; IEA electronic annotation

Genes annotated directly (2):
- LARS1 (leucyl-tRNA synthetase 1): enables, IEA; IBA
- LARS2 (leucyl-tRNA synthetase 2, mitochondrial): enables, IBA; IEA
